Occipital Lobe
Homo sapiens, Harmonizome dataset dbGAP Gene-Trait Associations

This lobe is located at the back of the head and is involved in vision and reading. (BRENDA Tissue and Enzyme Source Ontology, BTO_0000293)

Set type: trait
Association: gene-trait associations curated from genetic association studies
Measurement: genetic association by data aggregation from genome-wide association and other genetic association studies

Genes (10):
INO80, KCND2, LILRA2, RPL3P11, SGCZ, MAPRE2, RLF, ESRRG, SUPT3H, RUNX2
